Organism: Homo sapiens
Source: Enrichr library Elsevier Pathway Collection
Set type: genes taking part in a curated pathway
Resource: http://www.transgene.ru/disease-pathways/

Genes (42):
- CD3D (CD3 delta subunit of T-cell receptor complex)
- CD28 (CD28 molecule)
- TRA (T cell receptor alpha locus)
- TSLP (thymic stromal lymphopoietin)
- CD247 (CD247 molecule)
- MAPK14 (mitogen-activated protein kinase 14)
- IL5 (interleukin 5)
- FCER1A (Fc epsilon receptor Ia)
- CD3G (CD3 gamma subunit of T-cell receptor complex)
- CRLF2 (cytokine receptor like factor 2)
- ZAP70 (zeta chain of T cell receptor associated protein kinase 70)
- FYN (FYN proto-oncogene, Src family tyrosine kinase)
- IL2 (interleukin 2)
- CD3E (CD3 epsilon subunit of T-cell receptor complex)
- JAK1 (Janus kinase 1)
- IL33R (interleukin 33 receptor)
- MAF (MAF bZIP transcription factor)
- STAT6 (signal transducer and activator of transcription 6)
- IL2RG (interleukin 2 receptor subunit gamma)
- IL4R (interleukin 4 receptor)
- FCER1G (Fc epsilon receptor Ig)
- GATA3 (GATA binding protein 3)
- IL2RA (interleukin 2 receptor subunit alpha)
- CD86 (CD86 molecule)
- LCK (LCK proto-oncogene, Src family tyrosine kinase)
- MS4A2 (membrane spanning 4-domains A2)
- IL31 (interleukin 31)
- TRB (T cell receptor beta locus)
- CD80 (CD80 molecule)
- IL4 (interleukin 4)
- IGHE (immunoglobulin heavy constant epsilon)
- IL13 (interleukin 13)
- ICOS (inducible T cell costimulator)
- IL33 (interleukin 33)
- IL10 (interleukin 10)
- CD40LG (CD40 ligand)
- PTPRC (protein tyrosine phosphatase receptor type C)
- IL2RB (interleukin 2 receptor subunit beta)
- NFKBIA (NFKB inhibitor alpha)
- JAK3 (Janus kinase 3)
- STAT5A (signal transducer and activator of transcription 5A)
- CD4 (CD4 molecule)

Gene list: Acute Phase in Atopic Dermatitis
